intracellular protein-containing complex
Drosophila melanogaster, Gene Ontology annotations

A protein-containing complex located intracellularly.

Identifier: GO:0140535
Parent terms: is a protein-containing complex
Child terms with annotated genes: ubiquitin ligase complex (172); proteasome complex (57); cytosolic tRNA wobble base thiouridylase complex (2); proteasome core complex (26); cAMP-dependent protein kinase complex (7); CAAX-protein geranylgeranyltransferase complex (2); calcineurin complex (5); protein kinase CK2 complex (19); aminoacyl-tRNA synthetase multienzyme complex (11); proteasome core complex, alpha-subunit complex (12); TRAPP complex (13); CCR4-NOT complex (13); CCR4-NOT core complex (9); beta-catenin destruction complex (5); RNA polymerase complex (94); glutamyl-tRNA(Gln) amidotransferase complex (3); BLOC complex (12); protein acetyltransferase complex (87); ubiquitin conjugating enzyme complex (6); mannosyltransferase complex (8); nucleotide-activated protein kinase complex (4); guanyl-nucleotide exchange factor complex (16); ribonuclease H2 complex (3); elongator holoenzyme complex (6); RNA cap binding complex (16); aryl hydrocarbon receptor complex (5); Hedgehog signaling complex (3); TOR complex (7); DNA polymerase complex (15); tRNA-specific adenosine-34 deaminase complex (2); nonhomologous end joining complex (2); CRD-mediated mRNA stability complex (1); tRNA-splicing ligase complex (5); centralspindlin complex (4); cytosolic [4Fe-4S] assembly targeting complex (4); ciliary transition fiber (3); BORC complex (8); protein folding chaperone complex (16); endonuclease complex (32)
Aspect: cellular component
Further genes annotated only to more specific terms: 643
Evidence codes: IEA electronic annotation

Genes annotated directly: part of, IEA (4):
- eIF2Bdelta (eukaryotic translation initiation factor 2B subunit delta)
- EloB (Elongin B)
- eIF2Bepsilon (eukaryotic translation initiation factor 2B subunit epsilon)
- EloC (Elongin C)
